LINC01237
Homo sapiens, Enrichr library lncHUB lncRNA Co-Expression

Set type: genes whose expression correlates most with the named gene across public RNA-seq samples
Resource: https://amp.pharm.mssm.edu/lnchub/

Genes (100):
- ANKRD30A (ankyrin repeat domain 30A)
- ANKRD36 (ankyrin repeat domain 36)
- ANKRD36B (ankyrin repeat domain 36B)
- ARID1B (AT-rich interaction domain 1B)
- ARL17A (ARF like GTPase 17A)
- ARL17B (ARF like GTPase 17B)
- ASH1L (ASH1 like histone lysine methyltransferase)
- ATG16L2 (autophagy related 16 like 2)
- BTBD18 (BTB domain containing 18)
- CARD8 (caspase recruitment domain family member 8)
- CARF (calcium responsive transcription factor)
- CCDC200 (coiled-coil domain containing 200)
- CD160 (CD160 molecule)
- CENPC (centromere protein C)
- CNTRL (centriolin)
- CRAMP1 (cramped chromatin regulator 1)
- CSF3R (colony stimulating factor 3 receptor)
- DDX17 (DEAD-box helicase 17)
- DENND1B (DENN domain containing 1B)
- DNAH1 (dynein axonemal heavy chain 1)
- DNHD1 (dynein heavy chain domain 1)
- DUX4 (double homeobox 4)
- FLT3 (fms related receptor tyrosine kinase 3)
- HEATR5B (HEAT repeat containing 5B)
- HEMGN (hemogen)
- HERC1 (HECT and RLD domain containing E3 ubiquitin protein ligase family member 1)
- HMBOX1 (homeobox containing 1)
- HNRNPH1 (heterogeneous nuclear ribonucleoprotein H1)
- HSF5 (heat shock transcription factor 5)
- INO80D (INO80 complex subunit D)
- INPP5D (inositol polyphosphate-5-phosphatase D)
- KANSL1 (KAT8 regulatory NSL complex subunit 1)
- KMT2A (lysine methyltransferase 2A)
- KMT2D (lysine methyltransferase 2D)
- LINGO3 (leucine rich repeat and Ig domain containing 3)
- LRRC37A (leucine rich repeat containing 37A)
- LRRC37A2 (leucine rich repeat containing 37 member A2)
- MACROH2A1 (macroH2A.1 histone)
- MDM4 (MDM4 regulator of p53)
- MED13L (mediator complex subunit 13L)
- MGA (MAX dimerization protein MGA)
- MPHOSPH9 (M-phase phosphoprotein 9)
- MYB (MYB proto-oncogene, transcription factor)
- MYSM1 (Myb like, SWIRM and MPN domains 1)
- NBPF10 (NBPF member 10)
- NBPF14 (NBPF member 14)
- NBPF19 (NBPF member 19)
- NBPF26 (NBPF member 26)
- NEK10 (NIMA related kinase 10)
- NKTR (natural killer cell triggering receptor)
- NLRC3 (NLR family CARD domain containing 3)
- NPIPB5 (nuclear pore complex interacting protein family member B5)
- NPIPB8 (nuclear pore complex interacting protein family member B8)
- NPIPB9 (nuclear pore complex interacting protein family member B9)
- OGT (O-linked N-acetylglucosamine (GlcNAc) transferase)
- OR13G1 (olfactory receptor family 13 subfamily G member 1)
- OR2L5 (olfactory receptor family 2 subfamily L member 5)
- OR52H1 (olfactory receptor family 52 subfamily H member 1)
- P2RY8 (P2Y receptor family member 8)
- PAN3 (poly(A) specific ribonuclease subunit PAN3)
- PARVG (parvin gamma)
- PIKFYVE (phosphoinositide kinase, FYVE-type zinc finger containing)
- PNISR (PNN interacting serine and arginine rich protein)
- POTEC (POTE ankyrin domain family member C)
- POTED (POTE ankyrin domain family member D)
- RASGRP2 (RAS guanyl releasing protein 2)
- RBM5 (RNA binding motif protein 5)
- RGL4 (ral guanine nucleotide dissociation stimulator like 4)
- RPAP2 (RNA polymerase II associated protein 2)
- RUNX1 (RUNX family transcription factor 1)
- SEC31B (SEC31 homolog B, COPII component)
- SEPTIN6 (septin 6)
- SLC35E2A (solute carrier family 35 member E2A (pseudogene))
- SMG1 (SMG1 nonsense mediated mRNA decay associated PI3K related kinase)
- SPDYE21 (speedy/RINGO cell cycle regulator family member E21)
- SPDYE9 (speedy/RINGO cell cycle regulator family member E9)
- SRRM2 (serine/arginine repetitive matrix 2)
- STH (saitohin)
- TARBP1 (tRNA guanosine 2 -O-methyltransferase TARBP1)
- TEX52 (testis expressed 52)
- TNRC6B (trinucleotide repeat containing adaptor 6B)
- TRIM66 (tripartite motif containing 66)
- TSPAN32 (tetraspanin 32)
- TSSK4 (testis specific serine kinase 4)
- TTC24 (tetratricopeptide repeat domain 24)
- USP17L7 (ubiquitin specific peptidase 17 like family member 7)
- ZBED6 (zinc finger BED-type containing 6)
- ZBTB37 (zinc finger and BTB domain containing 37)
- ZMYM6 (zinc finger MYM-type containing 6)
- ZNF141 (zinc finger protein 141)
- ZNF169 (zinc finger protein 169)
- ZNF236 (zinc finger protein 236)
- ZNF417 (zinc finger protein 417)
- ZNF445 (zinc finger protein 445)
- ZNF586 (zinc finger protein 586)
- ZNF70 (zinc finger protein 70)
- ZNF782 (zinc finger protein 782)
- ZNF81 (zinc finger protein 81)
- ZNF814 (zinc finger protein 814)
- ZNF852 (zinc finger protein 852)
